# DMRT1 (doublesex and mab-3 related transcription factor 1)

Organism: Homo sapiens
Source: ChEA3 tissue library, ovary
Content: genes co-expressed with the factor in samples of this tissue

Co-expressed genes (300):
HSPE1P7, RP11-646I19.1, RP11-51L5.2, MTND1P22, FTLP5, RP4-781L3.1, RP11-70F11.2, HSPE1, RPL36P16, MTCO2P2, IL31, S100A2, FTLP2, MTCYBP18, MRPL18, SPMIP6, MLF1, CRIP1, RPL21P104, CXCL2, RP11-69M1.3, COX6A1, OXT, RP11-14K2.1, COX6CP11,
ASS1P11, FTLP15, RP11-395M19.1, HSPA6, RP11-407P2.1, RP11-270L13.1, H3P41, RPS3AP50, CAMTA1, EIF1B, RP5-1068B5.1, MT-ND1, RPL18AP8, CXCL3, TUBA3E, RP11-851M3.1, DUSP2, DNAJA1, RPL39P5, PHPT1, NDUFA3, UQCR10, TZMP1, RP11-16E23.4, STMP1,
RPL35AP33, RPL35AP19, SMPDL3B, TCEAL9, RP4-595K12.1, MTND1P32, CTC-260F20.3, SCGB1C2, IFITM3, TRMT112P6, HMGB1P48, HSPD1P8, PIGT, RPL21P12, CAPSL, CYSTM1, RGS16, RP11-108B14.1, NME5, RP11-254A17.1, TNF, TOMM5, SERTAD3, MTND2P9, S100A13,
RPL31P49, USP2, RPL31P41, NBDY, TMSB4XP2, CSRP2, WTAP, DNAJA4, DPM3, AC073410.1, HIGD1B, ISY1, RP11-115A15.2, CSF2, TMA7, SPCS2P1, RPL31P28, SEC22B, ATP5MGP3, NDUFA12, NDUFC2, RPL7P27, RP11-467I20.3, RPL23AP28, POLR2I,
RPL31P1, RPL21P136, LIMS4, DNALI1, CTA-242H14.1, ANKRD10, MRPS6, RPLP1P11, AP000304.12, HLA-DPB2, RP11-710M11.1, RPL21P71, TMEM258, MTCO1P2, ARL4D, OST4, CCDC167, IFITM2, NPC2, NDUFA5P6, AC093142.2, BEX3, PSMC4, DNAJB1, H3P36,
CRYAB, TCN2, RP11-229M1.2, BDKRB1, LAMTOR2, CCK, ANAPC11, TMSB15A, B3GALT1, LMAN2L, CACYBP, MICOS10, ECH1, HSPE1-MOB4, CCDC51, CDKN1C, MTND2P16, NDUFA7, GTF2A2, RPL30P12, TRDC, CDK2AP2, RP11-399D15.1, NDUFB6, GEM,
ROMO1, RPL21P132, UBE2N, RP11-402J6.3, SMIM22, MRPL47, KRTCAP2, CRIP2, RNASEK-C17orf49, MIF, RPL22P18, SCGB1C1, MAK, RP11-289K10.1, SERTAD1, NDUFC2-KCTD14, RP11-42D20.1, ATP5PF, PPIAP2, FMC1, RPS14P4, DEDD, SMU1, AC097713.5, CMTM7,
AC007389.2, BEX2, GAB4, S100A5, PMAIP1, OCIAD2, FKBP1C, DPY30, THYN1, HSPB8, MORN2, SELENOK, UBE2L3, RP11-139K1.2, FTLP1, POLR2H, DNAJB4, TOB1, ZNF331, CTD-2530H12.5, DNAJA1P3, TMEM256P1, AC087650.1, ZC4H2, PACRG,
BCDIN3D, FAM162A, DCP1A, AC104306.1, RPS7P5, RP11-118F2.2, PSENEN, PUDPP2, DNAJC19, TRMT112, MESTP2, RP11-220D10.1, SNAI1, ELOB, RPL27AP5, RP11-169K16.8, RPSAP52, GPN1, SELENOV, TMEM35B, CTD-2651B20.2, IFI27L2, ATP5PO, TMEM179B, ACTP1,
COX4I2, RP11-201K10.3, UBE2B, SUMO1, ARL14, C19orf53, KCNK1, COX5B, RP11-320P11.1, FKBP2, UQCRQ, ALG8, RPL17-C18orf32, RPS4XP23, HSPD1P18, CTD-2410N18.1, BHLHE40, OSER1, IFT122, TFPT, ERG28, TUBA3D, RPS16, C9orf50, DAD1,
ACOT8, MRPL55, COX17, BANF1, COPS9, RPP21, BCL10, DGUOK, ING1, CXCL1, RP11-155G14.1, PET100, PRDX2P4, TMT1B, RPS17P1, MYNN, PTRHD1, TSTD1, RPS16P8, TMEM216, C1orf56, RP11-15H20.2, COX6A1P3, RPL18AP15, TNFAIP6,
DNAJB1P1, SOX4, CHCHD5, SPCS1, B3GNT7, RP11-300I6.5, CH17-270A2.2, DYNLL1, NDUFA1, ZBTB43, RNF114, RP11-100N21.1, SYS1, UQCC5, SKP1, COA3, FTLP3, NDUFA13, PSMA6, CCDC28B, RP11-399N22.3, CLU, RP13-235E23.1, NEDD8, ZFAND2A
